# MP:0008027 abnormal spinal cord white matter morphology

Organism: Mus musculus
Source: Enrichr library MGI Mammalian Phenotype 2017
Set type: genes associated with a phenotype

Genes (13):
- Afg3l2 (AFG3-like AAA ATPase 2)
- Atp8a2 (ATPase, aminophospholipid transporter-like, class I, type 8A, member 2)
- Atrn (attractin)
- C9orf72 (C9orf72, member of C9orf72-SMCR8 complex)
- Cacna2d2 (calcium channel, voltage-dependent, alpha 2/delta subunit 2)
- Galc (galactosylceramidase)
- Hgs (HGF-regulated tyrosine kinase substrate)
- Kcnj10 (potassium inwardly-rectifying channel, subfamily J, member 10)
- Kcnn2 (potassium intermediate/small conductance calcium-activated channel, subfamily N, member 2)
- Klc1 (kinesin light chain 1)
- Slc33a1 (solute carrier family 33 (acetyl-CoA transporter), member 1)
- Tenm4 (teneurin transmembrane protein 4)
- Zfp24 (zinc finger protein 24)
